Biosynthesis of unsaturated fatty acids
Mus musculus, Enrichr library KEGG 2019 Mouse

Set type: genes taking part in a curated pathway
Resource: https://www.kegg.jp/

Genes (32):
Elovl5 Tecr Hsd17b12 Elovl1 Acot5 Acot1 Elovl3 Scd1 Acot4 Scd4 Acaa1b Fads2 Scd3 Hacd4 Elovl2 Hsd17b4 Scp2 Acox1 Baat Scd2 Hacd3 Acox3 Acot7 Elovl4 Acaa1a
Elovl7 Acot3 Elovl6 Fads1 Acot2 Hacd1 Hacd2
